# daam1

Organism: Homo sapiens
Source: Harmonizome dataset GeneRIF Biological Term Annotations
Set type: biological term
Association: gene-biological term associations from literature-supported statements describing functions of genes
Measurement: association by literature curation

dishevelled associated activator of morphogenesis 1. Cell motility, adhesion, cytokinesis, and other functions of the cell cortex are mediated by reorganization of the actin cytoskeleton and several formin homology (FH) proteins have been associated with these processes. The protein encoded by this gene contains two FH domains and belongs to a novel FH protein subfamily implicated in cell polarity. A key regulator of cytoskeletal architecture, the small GTPase Rho, is activated during development by Wnt/Fz signaling to control cell polarity and movement. The protein encoded by this gene is thought to function as a scaffolding protein for the Wnt-induced assembly of a disheveled (Dvl)-Rho complex. This protein also promotes the nucleation and elongation of new actin filaments and regulates cell growth through the stabilization of microtubules. Alternative splicing results in multiple transcript variants encoding distinct proteins. [provided by RefSeq, Jul 2012] (NCBI Entrez Gene Database, 23002)

Genes (7):
DAAM1, DIAPH1, DVL1, FLII, LRP6, MIR490, TRIP10
